snRNA transcription by RNA polymerase II
Gallus gallus, Gene Ontology annotations

The synthesis of small nuclear RNA (snRNA) from a DNA template by RNA Polymerase II (Pol II), originating at a Pol II promoter.

Identifier: GO:0042795
Synonyms: snRNA transcription from Pol II promoter; snRNA transcription from RNA polymerase II promoter
Parent terms: is a transcription by RNA polymerase II; is a snRNA transcription
Aspect: biological process
Evidence codes: IBA biological aspect of ancestor; IEA electronic annotation

Genes annotated directly (7):
- ELL (elongation factor for RNA polymerase II): involved in, IEA
- ELL2 (elongation factor for RNA polymerase II 2): involved in, IBA; IEA
- ICE2 (interactor of little elongation complex ELL subunit 2): involved in, IBA; IEA
- OCLN (occludin): involved in, IBA
- SNAPC1 (small nuclear RNA activating complex polypeptide 1): involved in, IBA
- SNAPC3 (small nuclear RNA activating complex polypeptide 3): involved in, IBA
- SNAPC4 (small nuclear RNA activating complex polypeptide 4): involved in, IBA; IEA
